# HELT (helt bHLH transcription factor)

Organism: Homo sapiens
Source: ChEA3 tissue library, heart
Content: genes co-expressed with the factor in samples of this tissue

Co-expressed genes (300):
UBE2WP1, CYCSP48, RP11-164N20.2, AC010095.6, CTD-2060F24.1, HPRT1P3, RP11-575M4.1, PFN3, RP11-958J22.2, CST13P, TRBJ2-4, CTD-2132H18.3, RAD23BP2, AP000351.4, DPPA2P2, RP4-785J1.1, RP4-801G22.2, KB-1410C5.4, RP11-265G8.3, AC079199.2, MTCO3P27, AC006989.2, SPATA31A1, VTA1P2, CTD-2017D15.1,
RP11-76H14.5, RP11-325O24.1, AC008834.2, RPL12P46, POU5F1P2, RP1-37N7.5, NAP1L4P2, RP4-724P12.1, OR5H3P, AC011998.4, HMGB3P11, TRBJ2-2, RP13-313G19.2, RP11-395B20.2, MTND1P26, GAPDHP26, B3GNT2P1, RP11-339D20.1, CYP4F9P, RP11-143E21.1, RP11-22K10.1, RP11-521P1.1, RP11-585K6.2, RP11-688D15.1, RP11-715L17.1,
RP13-483F6.2, CTD-2533K21.1, OR7E1P, RP11-76E17.1, AC132479.4, CTD-2008P7.7, AC023347.2, IGKV2OR22-3, TRBJ2-5, SAPCD2P4, NTF6G, NANOGP10, RP11-1113C11.2, RPL12P5, AC079767.3, EEF1A1P37, OR5H14, OR10AG1, PSMC1P13, RP11-344N17.9, RP1-85D24.2, RP11-434J24.2, MTND3P19, OR5H1, OR5M8,
OR8J1, RP11-247C2.1, RP11-697E23.1, RP11-712C7.2, TRMT112P1, CHMP1AP1, AC098592.6, SIAH1P1, AC011753.6, KRTAP4-6, RP11-84O12.3, DEFB112, OR5M4P, RP11-737F10.1, SSX9P, TXNP3, RP11-46D6.4, RP11-622A1.1, APOOP2, RPL39P25, AC006160.8, CTC-457E21.7, ELK1P1, FTLP16, MRPL42P3,
OR9G1, RP11-213N20.1, RP11-229C3.4, RP11-424E7.5, RP11-507A3.1, RP11-66B24.3, RP11-78E6.1, SLC25A15P2, SUMO2P4, NF1P12, RPL30P1, RP11-536C10.11, RP11-216P16.4, OR6K6, RP1-73A14.1, RP11-325O24.2, RP11-108M12.2, KB-1582A10.1, CYCTP, RP11-1H8.6, RP11-457D20.1, KRTAP9-2, ACTL9, RPL30P16, TBC1D3P7,
RP11-451O18.1, CTD-2533K21.3, AB019438.66, ABC12-47043100G14.2, ABC8-43014700C16.1, ABC9-43961700F1.1, ABHD17AP7, AC004386.3, AC005040.3, AC005042.1, AC005176.3, AC005626.3, AC005794.1, AC006070.12, AC006133.3, AC006335.10, AC006445.1, AC006499.9, AC007064.29, AC007136.1, AC007322.3, AC007322.5, AC007967.2, AC008622.1, AC008641.1,
AC008746.10, AC008984.5, AC008984.6, AC009121.1, AC009237.13, LINC03052, AC009237.6, AC009480.4, AC009491.1, AC009518.3, AC009892.2, AC009969.1, AC010086.5, AC010141.1, AC010141.6, AC010141.8, AC010154.2, AC010518.2, AC010518.3, AC011380.1, AC012363.1, AC015818.6, AC016734.1, AC018902.1, AC019185.3,
AC022210.1, AC023274.4, AC026449.1, AC037482.2, AC055866.1, AC063956.1, AC063956.2, AC069499.1, AC073130.2, AC078974.2, AC079150.2, AC083939.1, AC087651.1, AC090955.5, AC091304.1, AC092580.2, AC092628.3, AC096649.1, AC097463.1, AC097463.2, AC098784.1, AC103563.5, AC104581.1, AC105009.1, AC106883.1,
AC107399.1, AC113618.2, AC114755.2, AC114973.1, AC133104.2, AC134915.1, AC135999.2, AC136352.1, AC136616.3, AC137675.1, AC151960.1, ADAM20P2, ADAM20P3, AE000660.21, AF196972.10, AF213884.1, AGPAT5P1, AL031601.4, AL049872.1, AL135842.1, AL138751.1, AL158839.1, AL162426.1, AL356135.1, AP000350.7,
AP000350.8, AP000362.1, AP000457.2, AP000648.3, AP000705.6, AP000859.4, AP000860.2, AP000949.1, AP001506.1, AP001888.1, AP006288.1, ARAFP2, ARL2BPP10, ATP5F1EP1, AZU1P1, B4GALNT2P1, BECN1P2, BMP6P1, BPY2, BPY2B, BPY2C, BRK1P2, BTBD7P2, BTG4P1, C2orf69P3,
C2orf69P4, CCND3P2, CDY11P, CDY12P, CDY13P, CDY15P, CDY17P, CDY1B, CDY20P, CDY2B, CDY8P, CEND1P1, CFTRP2, CH17-184J24.2, CH17-184J24.3, CH17-184J24.4, CH17-184J24.5, CH17-220P3.1, CH17-220P3.2, CH17-220P3.3, CH17-223I5.10, CH17-223I5.7, CH17-60O17.4, CH17-60O17.6, CH507-42P11.1,
CHEK2P3, CHEK2P5, CIR1P3, CLUHP1, CLUHP11, COL11A2P1, COTL1P2, COX6B1P7, CR759815.1, CR847794.1, CRIP1P1, CRYGGP, CST12P, CT45A8, CT45A9, CT476828.1, CT476828.10, CT476828.11, CT476828.12, CT476828.13, CT476828.14, CT476828.15, CT476828.16, CT476828.17, CT476828.18
